# PMC9710780-pone.0278155.s001.xlsx-Up-reg DEG-Endo

Organism: Homo sapiens
Source: Enrichr library Rummagene signatures
Set type: gene sets mined from supplementary tables of open-access papers
Resource: https://rummagene.com/

Labelled up (41):
- ANGPT2 (angiopoietin 2)
- ANKRD37 (ankyrin repeat domain 37)
- BICC1 (BicC family RNA binding protein 1)
- BMP5 (bone morphogenetic protein 5)
- CADM2 (cell adhesion molecule 2)
- CDK17 (cyclin dependent kinase 17)
- CECR2 (CECR2 histone acetyl-lysine reader)
- CNTNAP2 (contactin associated protein 2)
- DDX3Y (DEAD-box helicase 3 Y-linked)
- DNM1 (dynamin 1)
- FTL (ferritin light chain)
- GAPDH (glyceraldehyde-3-phosphate dehydrogenase)
- HIVEP2 (HIVEP zinc finger 2)
- ID3 (inhibitor of DNA binding 3)
- KCNIP4 (potassium voltage-gated channel interacting protein 4)
- LRRC32 (leucine rich repeat containing 32)
- LRRTM4 (leucine rich repeat transmembrane neuronal 4)
- MTDH (metadherin)
- MYL6 (myosin light chain 6)
- NDRG1 (N-myc downstream regulated 1)
- PDE10A (phosphodiesterase 10A)
- PFN1 (profilin 1)
- PGK1 (phosphoglycerate kinase 1)
- PHACTR1 (phosphatase and actin regulator 1)
- PLEKHG1 (pleckstrin homology and RhoGEF domain containing G1)
- RPL11 (ribosomal protein L11)
- RPL13 (ribosomal protein L13)
- RPL6 (ribosomal protein L6)
- RPS11 (ribosomal protein S11)
- RPS19 (ribosomal protein S19)
- RPS23 (ribosomal protein S23)
- RPS7 (ribosomal protein S7)
- SAMD12 (sterile alpha motif domain containing 12)
- SLA (Src like adaptor)
- SLC7A1 (solute carrier family 7 member 1)
- STAT3 (signal transducer and activator of transcription 3)
- SYT1 (synaptotagmin 1)
- TMSB10 (thymosin beta 10)
- TSC22D1 (TSC22 domain family member 1)
- USP34 (ubiquitin specific peptidase 34)
- YBX3 (Y-box binding protein 3)

Study: PMC9710780
